# neuronal cell body (GO:0043025)

Organism: Homo sapiens
Source: miEAA, GO Annotations indirect mature

microRNAs (1480):
hsa-miR-326, hsa-miR-6812-3p, hsa-miR-4738-3p, hsa-miR-484, hsa-miR-30b-5p, hsa-miR-5583-3p, hsa-miR-5586-5p, hsa-miR-7974, hsa-miR-2113, hsa-miR-4328, hsa-miR-6882-3p, hsa-miR-4695-3p, hsa-miR-194-5p, hsa-miR-758-3p, hsa-miR-212-3p, hsa-miR-4260, hsa-miR-4475, hsa-miR-518c-5p, hsa-miR-3920, hsa-miR-7853-5p, hsa-miR-5194, hsa-miR-6748-3p, hsa-miR-6503-5p, hsa-miR-3187-5p, hsa-miR-4797-5p,
hsa-miR-23b-5p, hsa-miR-4434, hsa-miR-711, hsa-miR-1180-3p, hsa-miR-6083, hsa-miR-8082, hsa-miR-575, hsa-miR-6818-5p, hsa-miR-181b-5p, hsa-miR-3150b-3p, hsa-miR-3200-3p, hsa-miR-4645-5p, hsa-miR-548g-5p, hsa-miR-146a-5p, hsa-miR-557, hsa-miR-6838-5p, hsa-miR-23a-3p, hsa-miR-3665, hsa-miR-218-2-3p, hsa-miR-153-5p, hsa-miR-548at-3p, hsa-miR-320a-3p, hsa-miR-4508, hsa-let-7g-3p, hsa-miR-6504-5p,
hsa-miR-6807-5p, hsa-miR-3672, hsa-miR-6840-3p, hsa-miR-6840-5p, hsa-miR-4435, hsa-miR-6716-5p, hsa-miR-7847-3p, hsa-miR-4662a-5p, hsa-miR-4516, hsa-let-7c-5p, hsa-miR-6839-3p, hsa-miR-8075, hsa-miR-3689a-3p, hsa-miR-636, hsa-miR-4485-5p, hsa-miR-6739-5p, hsa-miR-382-3p, hsa-miR-4256, hsa-miR-6783-5p, hsa-miR-6741-5p, hsa-miR-548aj-5p, hsa-miR-4520-3p, hsa-miR-203a-3p, hsa-miR-6781-3p, hsa-miR-4311,
hsa-miR-342-5p, hsa-miR-6794-3p, hsa-miR-8089, hsa-miR-599, hsa-miR-6124, hsa-miR-4287, hsa-miR-132-3p, hsa-miR-4799-5p, hsa-miR-4771, hsa-miR-4635, hsa-miR-4721, hsa-miR-125b-5p, hsa-miR-3161, hsa-miR-6798-5p, hsa-miR-7852-3p, hsa-miR-548i, hsa-miR-4696, hsa-miR-4675, hsa-miR-4436b-5p, hsa-miR-30a-5p, hsa-miR-1296-3p, hsa-miR-127-5p, hsa-miR-663a, hsa-miR-885-5p, hsa-miR-548as-5p,
hsa-miR-3186-5p, hsa-miR-6732-5p, hsa-miR-548s, hsa-miR-1205, hsa-miR-4656, hsa-miR-137-3p, hsa-miR-4312, hsa-miR-548ap-5p, hsa-miR-4728-5p, hsa-miR-4424, hsa-miR-29c-3p, hsa-miR-4477a, hsa-miR-4713-5p, hsa-miR-27b-3p, hsa-miR-548n, hsa-miR-181c-3p, hsa-miR-6860, hsa-miR-518a-5p, hsa-miR-766-5p, hsa-miR-30d-3p, hsa-miR-130b-5p, hsa-miR-3613-3p, hsa-miR-548b-3p, hsa-miR-495-3p, hsa-miR-4491,
hsa-miR-6849-3p, hsa-miR-6865-3p, hsa-miR-374b-5p, hsa-miR-877-3p, hsa-miR-3914, hsa-miR-559, hsa-miR-6851-5p, hsa-miR-3975, hsa-miR-6731-5p, hsa-miR-6133, hsa-miR-627-3p, hsa-miR-548q, hsa-miR-5002-5p, hsa-miR-6825-5p, hsa-miR-1264, hsa-miR-4755-5p, hsa-miR-583, hsa-miR-6816-5p, hsa-miR-550a-3p, hsa-miR-637, hsa-miR-3664-3p, hsa-miR-1244, hsa-miR-4723-3p, hsa-miR-3185, hsa-miR-548a-5p,
hsa-miR-4300, hsa-miR-4472, hsa-miR-7845-5p, hsa-miR-1245b-5p, hsa-miR-302a-5p, hsa-miR-1257, hsa-miR-4421, hsa-miR-4677-5p, hsa-miR-6867-5p, hsa-miR-3149, hsa-miR-5003-3p, hsa-miR-4687-3p, hsa-miR-6856-5p, hsa-miR-449c-5p, hsa-miR-6876-3p, hsa-miR-3678-3p, hsa-miR-4489, hsa-miR-186-3p, hsa-miR-4799-3p, hsa-miR-6822-3p, hsa-miR-6811-5p, hsa-miR-4480, hsa-miR-6075, hsa-miR-193a-3p, hsa-miR-203a-5p,
hsa-miR-92a-2-5p, hsa-miR-4802-5p, hsa-miR-155-5p, hsa-miR-450b-5p, hsa-miR-6835-5p, hsa-miR-2276-3p, hsa-miR-448, hsa-miR-526b-5p, hsa-miR-507, hsa-miR-4254, hsa-miR-4306, hsa-miR-2277-3p, hsa-miR-4672, hsa-miR-1250-3p, hsa-miR-3978, hsa-miR-6769a-5p, hsa-miR-4522, hsa-miR-4724-5p, hsa-miR-874-3p, hsa-miR-299-3p, hsa-miR-935, hsa-miR-2681-3p, hsa-miR-4273, hsa-miR-7856-5p, hsa-miR-106b-3p,
hsa-miR-6875-5p, hsa-miR-6895-3p, hsa-miR-6794-5p, hsa-let-7d-5p, hsa-miR-548h-5p, hsa-miR-378i, hsa-miR-6844, hsa-miR-3192-3p, hsa-miR-548ah-3p, hsa-miR-3606-3p, hsa-miR-548x-3p, hsa-miR-3661, hsa-miR-221-3p, hsa-miR-151b, hsa-miR-616-5p, hsa-miR-211-5p, hsa-miR-4510, hsa-miR-6771-3p, hsa-miR-6752-5p, hsa-miR-6824-3p, hsa-miR-6747-5p, hsa-miR-3152-3p, hsa-miR-5689, hsa-miR-3177-5p, hsa-miR-4671-5p,
hsa-miR-548p, hsa-miR-197-5p, hsa-miR-4779, hsa-let-7b-5p, hsa-miR-20b-5p, hsa-miR-579-3p, hsa-miR-6510-5p, hsa-miR-193a-5p, hsa-miR-6863, hsa-miR-409-3p, hsa-miR-4748, hsa-miR-6502-5p, hsa-miR-539-5p, hsa-miR-6804-5p, hsa-miR-596, hsa-miR-1293, hsa-miR-4705, hsa-miR-624-5p, hsa-miR-4684-5p, hsa-miR-376b-3p, hsa-miR-4697-5p, hsa-miR-6758-5p, hsa-miR-1343-5p, hsa-miR-6742-5p, hsa-miR-1303,
hsa-miR-656-3p, hsa-miR-6777-5p, hsa-miR-6746-5p, hsa-miR-5739, hsa-miR-6782-3p, hsa-miR-5582-5p, hsa-miR-642a-3p, hsa-miR-107, hsa-miR-509-5p, hsa-miR-5681a, hsa-miR-3141, hsa-miR-6888-5p, hsa-miR-31-5p, hsa-miR-4428, hsa-miR-5694, hsa-miR-3178, hsa-miR-3907, hsa-miR-1470, hsa-miR-548z, hsa-miR-548ap-3p, hsa-miR-3689c, hsa-miR-3182, hsa-miR-8060, hsa-miR-3135b, hsa-miR-335-5p,
hsa-miR-4524b-3p, hsa-miR-6889-3p, hsa-miR-4446-5p, hsa-miR-124-5p, hsa-miR-4734, hsa-miR-485-5p, hsa-miR-4742-3p, hsa-miR-1294, hsa-miR-622, hsa-miR-3677-5p, hsa-miR-4433b-3p, hsa-miR-582-5p, hsa-miR-149-3p, hsa-miR-4633-5p, hsa-miR-134-3p, hsa-miR-4741, hsa-miR-3135a, hsa-miR-214-3p, hsa-miR-134-5p, hsa-miR-193b-5p, hsa-miR-5696, hsa-miR-920, hsa-miR-519a-3p, hsa-miR-15a-5p, hsa-miR-676-3p,
hsa-miR-1908-5p, hsa-miR-7154-3p, hsa-miR-646, hsa-miR-5588-5p, hsa-miR-580-3p, hsa-miR-1295a, hsa-miR-218-5p, hsa-miR-548av-3p, hsa-miR-374a-3p, hsa-miR-6802-5p, hsa-miR-3170, hsa-miR-4499, hsa-miR-892c-5p, hsa-miR-548c-3p, hsa-miR-519b-3p, hsa-miR-665, hsa-miR-6734-3p, hsa-miR-6807-3p, hsa-miR-4650-3p, hsa-miR-1237-3p, hsa-miR-7156-5p, hsa-miR-4711-3p, hsa-miR-29a-3p, hsa-miR-3202, hsa-miR-6733-5p,
hsa-miR-3198, hsa-miR-550b-2-5p, hsa-miR-6828-3p, hsa-miR-6748-5p, hsa-miR-190a-3p, hsa-miR-3614-5p, hsa-miR-378b, hsa-miR-1277-5p, hsa-miR-2117, hsa-miR-194-3p, hsa-miR-1301-5p, hsa-miR-6893-5p, hsa-let-7a-2-3p, hsa-miR-4637, hsa-miR-524-5p, hsa-miR-133a-3p, hsa-miR-6089, hsa-miR-5582-3p, hsa-miR-2682-3p, hsa-miR-4517, hsa-miR-4478, hsa-miR-670-5p, hsa-miR-6829-3p, hsa-miR-4716-5p, hsa-miR-6888-3p,
hsa-miR-3621, hsa-miR-520h, hsa-miR-6780a-3p, hsa-miR-520e-3p, hsa-miR-1911-5p, hsa-miR-6747-3p, hsa-miR-6817-3p, hsa-miR-651-3p, hsa-miR-3180, hsa-miR-4753-3p, hsa-miR-499b-3p, hsa-miR-548as-3p, hsa-miR-762, hsa-miR-214-5p, hsa-miR-4743-3p, hsa-miR-466, hsa-miR-6511b-5p, hsa-miR-3919, hsa-miR-6881-3p, hsa-miR-4539, hsa-miR-17-3p, hsa-miR-3065-3p, hsa-miR-181d-5p, hsa-miR-1296-5p, hsa-miR-142-3p,
hsa-miR-4298, hsa-miR-941, hsa-miR-3928-3p, hsa-miR-367-3p, hsa-miR-6864-3p, hsa-miR-3619-5p, hsa-miR-671-5p, hsa-miR-3911, hsa-miR-4498, hsa-miR-6795-5p, hsa-miR-370-5p, hsa-miR-4717-5p, hsa-miR-451a, hsa-miR-873-5p, hsa-miR-1226-3p, hsa-miR-3179, hsa-miR-548az-5p, hsa-miR-203b-3p, hsa-miR-6805-5p, hsa-miR-130b-3p, hsa-miR-455-5p, hsa-miR-6889-5p, hsa-miR-30c-2-3p, hsa-miR-6847-5p, hsa-miR-5189-5p,
hsa-miR-4745-5p, hsa-miR-548ar-3p, hsa-miR-6845-3p, hsa-miR-379-3p, hsa-miR-3973, hsa-miR-21-3p, hsa-miR-4283, hsa-miR-581, hsa-miR-499b-5p, hsa-miR-216a-5p, hsa-miR-532-5p, hsa-miR-3926, hsa-miR-5087, hsa-miR-5586-3p, hsa-miR-573, hsa-miR-500b-5p, hsa-miR-5698, hsa-miR-624-3p, hsa-miR-4747-5p, hsa-miR-6868-5p, hsa-miR-106a-5p, hsa-miR-3681-5p, hsa-miR-374a-5p, hsa-miR-3200-5p, hsa-miR-4729,
hsa-miR-519c-3p, hsa-miR-6885-5p, hsa-miR-362-3p, hsa-miR-4732-3p, hsa-miR-6875-3p, hsa-miR-6880-5p, hsa-miR-4708-5p, hsa-miR-362-5p, hsa-miR-4430, hsa-miR-185-3p, hsa-miR-93-3p, hsa-miR-3121-5p, hsa-miR-139-5p, hsa-miR-6770-5p, hsa-miR-298, hsa-miR-32-5p, hsa-miR-4463, hsa-miR-3074-5p, hsa-miR-6815-3p, hsa-miR-8057, hsa-miR-3155b, hsa-miR-548au-5p, hsa-miR-3667-3p, hsa-miR-548j-3p, hsa-miR-548f-3p,
hsa-miR-554, hsa-miR-199a-5p, hsa-miR-331-3p, hsa-miR-3924, hsa-miR-1260a, hsa-miR-519d-5p, hsa-miR-4658, hsa-miR-4649-3p, hsa-miR-542-5p, hsa-miR-548o-5p, hsa-miR-135a-5p, hsa-miR-3620-3p, hsa-miR-4426, hsa-miR-3663-5p, hsa-miR-4638-5p, hsa-miR-490-5p, hsa-miR-4773, hsa-miR-185-5p, hsa-miR-3117-5p, hsa-miR-6745, hsa-miR-4724-3p, hsa-miR-4712-3p, hsa-miR-4281, hsa-miR-761, hsa-miR-365a-3p,
hsa-miR-125a-3p, hsa-miR-5690, hsa-miR-6780a-5p, hsa-miR-6829-5p, hsa-miR-6849-5p, hsa-miR-6891-5p, hsa-miR-3166, hsa-miR-92a-3p, hsa-miR-2467-3p, hsa-miR-329-3p, hsa-miR-505-5p, hsa-miR-548y, hsa-miR-122b-3p, hsa-miR-548ay-3p, hsa-miR-4780, hsa-miR-4309, hsa-miR-338-3p, hsa-miR-92b-3p, hsa-miR-938, hsa-miR-6847-3p, hsa-miR-26b-5p, hsa-miR-9-3p, hsa-miR-196a-5p, hsa-miR-615-3p, hsa-miR-100-5p,
hsa-miR-217-5p, hsa-miR-4432, hsa-miR-600, hsa-miR-491-5p, hsa-miR-4701-5p, hsa-miR-193b-3p, hsa-miR-1307-3p, hsa-miR-2053, hsa-miR-634, hsa-miR-4433a-5p, hsa-miR-7157-5p, hsa-miR-222-3p, hsa-let-7e-5p, hsa-miR-943, hsa-miR-411-3p, hsa-miR-1207-5p, hsa-miR-4540, hsa-miR-3151-3p, hsa-miR-6887-5p, hsa-miR-4685-3p, hsa-miR-342-3p, hsa-miR-509-3-5p, hsa-miR-4688, hsa-miR-6732-3p, hsa-miR-6131,
hsa-miR-2392, hsa-miR-454-5p, hsa-miR-626, hsa-miR-510-3p, hsa-miR-4714-3p, hsa-miR-7151-5p, hsa-miR-582-3p, hsa-miR-5692b, hsa-miR-548u, hsa-miR-510-5p, hsa-miR-502-5p, hsa-miR-548d-5p, hsa-miR-509-3p, hsa-miR-4422, hsa-miR-7844-5p, hsa-miR-3156-3p, hsa-miR-6836-3p, hsa-miR-372-5p, hsa-miR-548az-3p, hsa-miR-6839-5p, hsa-miR-139-3p, hsa-miR-889-5p, hsa-miR-939-3p, hsa-miR-616-3p, hsa-miR-6791-3p,
hsa-miR-128-3p, hsa-miR-4270, hsa-miR-124-3p, hsa-miR-216a-3p, hsa-miR-6500-3p, hsa-miR-5009-5p, hsa-miR-6819-5p, hsa-miR-2110, hsa-miR-3138, hsa-miR-3927-5p, hsa-miR-4706, hsa-miR-548ab, hsa-miR-483-3p, hsa-miR-4457, hsa-miR-4505, hsa-miR-377-3p, hsa-miR-1825, hsa-miR-4483, hsa-miR-6764-3p, hsa-miR-378g, hsa-miR-432-5p, hsa-miR-1297, hsa-miR-548k, hsa-miR-548bb-5p, hsa-miR-301a-3p,
hsa-miR-4722-3p, hsa-miR-642b-3p, hsa-miR-3065-5p, hsa-miR-3680-3p, hsa-miR-3193, hsa-miR-5579-5p, hsa-miR-6867-3p, hsa-miR-122-5p, hsa-miR-5196-5p, hsa-miR-764, hsa-miR-660-3p, hsa-miR-6827-5p, hsa-miR-4437, hsa-miR-5587-5p, hsa-miR-548aj-3p, hsa-miR-3126-5p, hsa-miR-8485, hsa-miR-151a-3p, hsa-miR-608, hsa-miR-199a-3p, hsa-miR-548w, hsa-miR-345-3p, hsa-miR-4263, hsa-miR-6799-5p, hsa-miR-4659b-3p,
hsa-miR-4761-5p, hsa-miR-548ac, hsa-miR-3184-5p, hsa-miR-4275, hsa-miR-6738-5p, hsa-miR-4292, hsa-miR-4301, hsa-miR-1538, hsa-miR-30e-5p, hsa-miR-455-3p, hsa-miR-4760-3p, hsa-miR-4755-3p, hsa-miR-6890-5p, hsa-miR-570-3p, hsa-miR-7158-3p, hsa-miR-3118, hsa-miR-5186, hsa-miR-1298-3p, hsa-miR-219a-2-3p, hsa-miR-7108-3p, hsa-miR-363-3p, hsa-miR-6842-3p, hsa-miR-6760-5p, hsa-miR-7854-3p, hsa-miR-329-5p,
hsa-miR-3692-3p, hsa-miR-4784, hsa-miR-6513-5p, hsa-miR-1224-3p, hsa-miR-6818-3p, hsa-miR-512-3p, hsa-miR-3186-3p, hsa-miR-6729-5p, hsa-miR-6795-3p, hsa-miR-29b-2-5p, hsa-miR-654-5p, hsa-miR-7973, hsa-miR-3668, hsa-miR-548ag, hsa-miR-6869-5p, hsa-miR-495-5p, hsa-miR-4763-5p, hsa-miR-197-3p, hsa-miR-6823-5p, hsa-miR-6512-3p, hsa-let-7a-5p, hsa-miR-4796-3p, hsa-miR-3622b-5p, hsa-miR-8077, hsa-miR-615-5p,
hsa-miR-202-5p, hsa-miR-3620-5p, hsa-miR-4731-5p, hsa-miR-7157-3p, hsa-miR-450a-5p, hsa-miR-5197-5p, hsa-miR-6842-5p, hsa-miR-5590-5p, hsa-miR-486-3p, hsa-miR-151a-5p, hsa-miR-6506-5p, hsa-miR-7-5p, hsa-miR-4781-5p, hsa-miR-6862-3p, hsa-miR-6780b-3p, hsa-miR-545-3p, hsa-miR-146a-3p, hsa-miR-3155a, hsa-miR-4732-5p, hsa-miR-3605-5p, hsa-miR-4774-3p, hsa-miR-4469, hsa-miR-363-5p, hsa-miR-377-5p, hsa-miR-1207-3p,
hsa-miR-425-5p, hsa-miR-5591-5p, hsa-miR-1193, hsa-miR-552-5p, hsa-miR-561-3p, hsa-miR-548aq-5p, hsa-miR-17-5p, hsa-miR-6129, hsa-miR-4267, hsa-miR-3938, hsa-miR-4501, hsa-miR-4649-5p, hsa-miR-548bb-3p, hsa-miR-3125, hsa-miR-4425, hsa-miR-6784-3p, hsa-miR-8073, hsa-miR-4504, hsa-miR-4538, hsa-miR-5587-3p, hsa-miR-3681-3p, hsa-miR-3191-3p, hsa-miR-378f, hsa-miR-204-5p, hsa-miR-7111-5p,
hsa-miR-541-5p, hsa-miR-302d-3p, hsa-miR-567, hsa-miR-450a-1-3p, hsa-miR-4492, hsa-miR-99a-5p, hsa-miR-892b, hsa-miR-3616-5p, hsa-miR-423-5p, hsa-miR-1915-5p, hsa-miR-532-3p, hsa-miR-6812-5p, hsa-miR-6820-5p, hsa-miR-4496, hsa-miR-584-5p, hsa-miR-4725-5p, hsa-miR-3915, hsa-miR-6742-3p, hsa-miR-378h, hsa-miR-876-3p, hsa-miR-33a-5p, hsa-miR-562, hsa-miR-7154-5p, hsa-miR-421, hsa-miR-19a-3p,
hsa-miR-4479, hsa-miR-4642, hsa-miR-7977, hsa-miR-296-3p, hsa-miR-6866-5p, hsa-miR-8055, hsa-miR-4531, hsa-miR-505-3p, hsa-miR-4801, hsa-miR-16-2-3p, hsa-miR-1285-3p, hsa-miR-1248, hsa-miR-4453, hsa-miR-6858-3p, hsa-miR-3617-5p, hsa-miR-4447, hsa-miR-6127, hsa-miR-383-3p, hsa-miR-4671-3p, hsa-miR-4464, hsa-miR-4709-5p, hsa-miR-6843-3p, hsa-miR-105-5p, hsa-miR-3142, hsa-miR-1229-5p,
hsa-miR-369-3p, hsa-miR-652-5p, hsa-miR-183-5p, hsa-miR-578, hsa-miR-4789-5p, hsa-miR-6743-5p, hsa-miR-195-3p, hsa-miR-6514-5p, hsa-miR-328-5p, hsa-miR-6868-3p, hsa-miR-4657, hsa-miR-4527, hsa-miR-6779-5p, hsa-miR-92a-1-5p, hsa-miR-4735-5p, hsa-miR-610, hsa-miR-6783-3p, hsa-miR-98-5p, hsa-miR-30e-3p, hsa-miR-1305, hsa-miR-6778-5p, hsa-miR-27a-3p, hsa-miR-5591-3p, hsa-miR-3662, hsa-miR-7704,
hsa-miR-375-3p, hsa-miR-23a-5p, hsa-miR-6501-5p, hsa-miR-373-3p, hsa-miR-106b-5p, hsa-miR-3194-5p, hsa-miR-4441, hsa-miR-552-3p, hsa-miR-6086, hsa-miR-6507-5p, hsa-miR-422a, hsa-miR-5011-5p, hsa-miR-6785-5p, hsa-miR-148a-5p, hsa-miR-6514-3p, hsa-miR-5006-3p, hsa-miR-939-5p, hsa-miR-4295, hsa-miR-4423-5p, hsa-miR-1-5p, hsa-miR-195-5p, hsa-miR-629-5p, hsa-miR-3127-3p, hsa-miR-548v, hsa-miR-1255b-5p,
hsa-miR-8065, hsa-miR-382-5p, hsa-miR-6886-3p, hsa-miR-6884-5p, hsa-miR-1238-5p, hsa-miR-885-3p, hsa-miR-6808-5p, hsa-miR-4789-3p, hsa-miR-4679, hsa-miR-4488, hsa-miR-302e, hsa-miR-4514, hsa-miR-6883-5p, hsa-miR-7848-3p, hsa-miR-3622a-5p, hsa-miR-5702, hsa-miR-6809-3p, hsa-miR-371a-5p, hsa-miR-6810-5p, hsa-miR-4648, hsa-miR-3679-3p, hsa-miR-5580-3p, hsa-miR-4418, hsa-miR-7106-5p, hsa-miR-6894-5p,
hsa-miR-3140-3p, hsa-miR-4804-3p, hsa-miR-339-5p, hsa-miR-548a-3p, hsa-miR-130a-5p, hsa-miR-6887-3p, hsa-miR-6821-3p, hsa-miR-4271, hsa-miR-6798-3p, hsa-miR-4698, hsa-miR-31-3p, hsa-miR-631, hsa-miR-6726-5p, hsa-miR-4647, hsa-miR-1271-3p, hsa-miR-370-3p, hsa-miR-568, hsa-miR-6734-5p, hsa-miR-1587, hsa-miR-6892-5p, hsa-miR-92b-5p, hsa-miR-4795-5p, hsa-miR-513a-5p, hsa-miR-5008-3p, hsa-miR-6855-5p,
hsa-miR-4798-3p, hsa-miR-520c-3p, hsa-miR-4700-5p, hsa-miR-142-5p, hsa-miR-3943, hsa-miR-3937, hsa-miR-1273h-5p, hsa-miR-2355-3p, hsa-miR-454-3p, hsa-miR-215-3p, hsa-miR-6737-5p, hsa-miR-630, hsa-miR-4320, hsa-miR-3960, hsa-miR-4662a-3p, hsa-miR-154-3p, hsa-miR-7113-3p, hsa-miR-6826-3p, hsa-miR-7161-5p, hsa-miR-6865-5p, hsa-miR-4768-3p, hsa-miR-5701, hsa-miR-6858-5p, hsa-miR-8058, hsa-miR-605-5p,
hsa-miR-9-5p, hsa-miR-874-5p, hsa-miR-6859-5p, hsa-miR-3650, hsa-miR-659-3p, hsa-miR-18b-5p, hsa-miR-576-5p, hsa-miR-4511, hsa-miR-4310, hsa-miR-4445-5p, hsa-miR-186-5p, hsa-miR-1228-5p, hsa-miR-3680-5p, hsa-miR-2054, hsa-miR-4285, hsa-miR-6872-3p, hsa-miR-145-5p, hsa-miR-1233-5p, hsa-miR-6743-3p, hsa-miR-6884-3p, hsa-miR-6079, hsa-miR-548e-5p, hsa-miR-3195, hsa-miR-619-5p, hsa-miR-548e-3p,
hsa-miR-4313, hsa-miR-6134, hsa-miR-4436a, hsa-miR-4308, hsa-miR-143-5p, hsa-miR-4722-5p, hsa-miR-4667-3p, hsa-miR-141-5p, hsa-miR-7152-5p, hsa-miR-513b-5p, hsa-miR-6790-3p, hsa-miR-6754-5p, hsa-miR-1260b, hsa-miR-6766-5p, hsa-miR-200c-5p, hsa-miR-1304-3p, hsa-miR-4639-5p, hsa-miR-506-5p, hsa-miR-4680-5p, hsa-miR-133b, hsa-miR-1914-5p, hsa-miR-548b-5p, hsa-miR-548l, hsa-miR-7-2-3p, hsa-miR-4294,
hsa-miR-4667-5p, hsa-miR-541-3p, hsa-miR-493-3p, hsa-miR-324-3p, hsa-miR-1306-5p, hsa-miR-212-5p, hsa-miR-3689b-3p, hsa-miR-30b-3p, hsa-miR-181a-5p, hsa-miR-376c-3p, hsa-miR-6720-5p, hsa-miR-664b-3p, hsa-miR-607, hsa-miR-1468-3p, hsa-miR-7110-5p, hsa-miR-4319, hsa-miR-5704, hsa-miR-21-5p, hsa-miR-3124-3p, hsa-miR-4720-3p, hsa-miR-6504-3p, hsa-miR-320d, hsa-miR-1537-5p, hsa-miR-19b-1-5p, hsa-miR-1178-3p,
hsa-miR-4429, hsa-miR-5695, hsa-miR-4446-3p, hsa-miR-4725-3p, hsa-miR-548ar-5p, hsa-miR-125b-2-3p, hsa-miR-4477b, hsa-miR-6835-3p, hsa-miR-6832-5p, hsa-miR-9500, hsa-miR-30c-5p, hsa-miR-6090, hsa-miR-511-3p, hsa-miR-200a-3p, hsa-miR-378e, hsa-miR-3942-3p, hsa-miR-4433b-5p, hsa-miR-8054, hsa-miR-5787, hsa-miR-6857-3p, hsa-miR-4639-3p, hsa-miR-4644, hsa-miR-873-3p, hsa-miR-433-5p, hsa-miR-651-5p,
hsa-miR-5003-5p, hsa-miR-5007-3p, hsa-let-7i-5p, hsa-miR-7162-3p, hsa-miR-346, hsa-miR-612, hsa-miR-4651, hsa-miR-4758-3p, hsa-miR-5693, hsa-miR-4704-3p, hsa-miR-4710, hsa-miR-8064, hsa-miR-8076, hsa-miR-99b-5p, hsa-miR-15a-3p, hsa-miR-486-5p, hsa-miR-4772-3p, hsa-miR-24-1-5p, hsa-miR-148a-3p, hsa-miR-1343-3p, hsa-miR-661, hsa-miR-5699-3p, hsa-miR-4776-3p, hsa-miR-5581-5p, hsa-miR-365b-5p,
hsa-miR-149-5p, hsa-miR-556-3p, hsa-miR-519e-5p, hsa-miR-513a-3p, hsa-miR-4530, hsa-miR-224-5p, hsa-miR-3191-5p, hsa-miR-301b-3p, hsa-miR-4662b, hsa-miR-5697, hsa-miR-6853-3p, hsa-miR-6755-3p, hsa-miR-365a-5p, hsa-miR-500b-3p, hsa-miR-7702, hsa-miR-198, hsa-miR-1909-3p, hsa-miR-653-3p, hsa-miR-7114-5p, hsa-miR-548h-3p, hsa-miR-6072, hsa-miR-503-3p, hsa-miR-1265, hsa-miR-1227-5p, hsa-miR-5703,
hsa-miR-5193, hsa-miR-548x-5p, hsa-miR-5001-5p, hsa-miR-3153, hsa-miR-511-5p, hsa-miR-302a-3p, hsa-miR-564, hsa-miR-548ay-5p, hsa-miR-765, hsa-miR-1184, hsa-miR-4284, hsa-miR-376c-5p, hsa-miR-5589-5p, hsa-miR-520a-3p, hsa-miR-3667-5p, hsa-miR-4752, hsa-miR-378d, hsa-miR-542-3p, hsa-miR-548m, hsa-miR-548c-5p, hsa-miR-93-5p, hsa-miR-3132, hsa-miR-8085, hsa-miR-125a-5p, hsa-miR-6893-3p,
hsa-miR-18b-3p, hsa-miR-1281, hsa-miR-6801-5p, hsa-miR-766-3p, hsa-miR-4524a-3p, hsa-miR-5683, hsa-miR-4259, hsa-miR-8074, hsa-miR-4736, hsa-miR-4288, hsa-miR-767-5p, hsa-miR-147a, hsa-miR-1206, hsa-miR-302c-5p, hsa-miR-548ad-5p, hsa-miR-18a-3p, hsa-miR-6873-5p, hsa-miR-548g-3p, hsa-miR-376a-3p, hsa-miR-6838-3p, hsa-miR-4652-3p, hsa-miR-609, hsa-miR-1231, hsa-miR-373-5p, hsa-miR-1278,
hsa-miR-3671, hsa-miR-520d-5p, hsa-miR-20a-3p, hsa-miR-501-5p, hsa-miR-4720-5p, hsa-let-7g-5p, hsa-miR-4297, hsa-miR-4641, hsa-miR-376b-5p, hsa-miR-647, hsa-miR-4454, hsa-miR-6516-5p, hsa-miR-4750-3p, hsa-miR-4793-3p, hsa-miR-574-5p, hsa-miR-3187-3p, hsa-miR-3144-5p, hsa-miR-3190-3p, hsa-miR-135b-5p, hsa-miR-6870-5p, hsa-miR-3194-3p, hsa-miR-4458, hsa-miR-4465, hsa-miR-1245b-3p, hsa-miR-6511a-5p,
hsa-miR-6857-5p, hsa-miR-3941, hsa-miR-603, hsa-miR-1539, hsa-miR-18a-5p, hsa-miR-26b-3p, hsa-miR-759, hsa-miR-4307, hsa-miR-877-5p, hsa-miR-378a-3p, hsa-miR-760, hsa-miR-34a-5p, hsa-miR-4694-3p, hsa-miR-4731-3p, hsa-miR-887-5p, hsa-miR-548aw, hsa-miR-10a-5p, hsa-miR-6769b-3p, hsa-miR-196b-5p, hsa-miR-4718, hsa-miR-3974, hsa-miR-10b-5p, hsa-miR-548ai, hsa-miR-548t-5p, hsa-miR-513c-3p,
hsa-miR-1909-5p, hsa-miR-6130, hsa-miR-3183, hsa-miR-5680, hsa-miR-6739-3p, hsa-miR-6769a-3p, hsa-miR-3690, hsa-miR-3922-5p, hsa-miR-4699-3p, hsa-miR-15b-5p, hsa-miR-30d-5p, hsa-miR-4661-3p, hsa-miR-618, hsa-miR-6737-3p, hsa-miR-5571-5p, hsa-miR-141-3p, hsa-miR-3929, hsa-miR-4768-5p, hsa-miR-4324, hsa-miR-27b-5p, hsa-miR-6848-3p, hsa-miR-6879-3p, hsa-miR-1289, hsa-miR-6790-5p, hsa-miR-889-3p,
hsa-miR-642b-5p, hsa-miR-1255a, hsa-miR-1286, hsa-miR-4325, hsa-miR-6811-3p, hsa-miR-621, hsa-miR-4775, hsa-miR-3064-5p, hsa-miR-152-3p, hsa-miR-136-5p, hsa-miR-548t-3p, hsa-miR-1237-5p, hsa-miR-4646-3p, hsa-miR-3935, hsa-miR-324-5p, hsa-miR-4695-5p, hsa-miR-4481, hsa-let-7f-5p, hsa-miR-6499-3p, hsa-miR-548am-5p, hsa-miR-5089-5p, hsa-miR-4756-3p, hsa-miR-500a-5p, hsa-miR-6727-3p, hsa-miR-451b,
hsa-miR-6509-3p, hsa-miR-7155-5p, hsa-miR-3691-5p, hsa-miR-4692, hsa-miR-520d-3p, hsa-miR-4999-5p, hsa-miR-3196, hsa-miR-4286, hsa-miR-5688, hsa-miR-6803-5p, hsa-miR-23c, hsa-miR-330-3p, hsa-miR-223-5p, hsa-miR-4726-3p, hsa-miR-6890-3p, hsa-miR-23b-3p, hsa-miR-497-5p, hsa-miR-520f-3p, hsa-miR-6773-3p, hsa-miR-6815-5p, hsa-miR-411-5p, hsa-miR-16-5p, hsa-miR-6866-3p, hsa-miR-29a-5p, hsa-miR-5192,
hsa-miR-4758-5p, hsa-miR-4723-5p, hsa-miR-660-5p, hsa-miR-942-5p, hsa-miR-3689d, hsa-miR-4518, hsa-miR-4743-5p, hsa-miR-302c-3p, hsa-miR-5691, hsa-miR-140-5p, hsa-miR-3122, hsa-miR-6834-5p, hsa-miR-8087, hsa-miR-8071, hsa-miR-4753-5p, hsa-miR-4749-5p, hsa-miR-25-3p, hsa-miR-371b-5p, hsa-miR-361-5p, hsa-miR-3691-3p, hsa-miR-4444, hsa-miR-4282, hsa-miR-4703-3p, hsa-miR-550a-5p, hsa-miR-335-3p,
hsa-miR-6833-3p, hsa-miR-1914-3p, hsa-miR-4766-5p, hsa-miR-4699-5p, hsa-miR-4533, hsa-miR-2467-5p, hsa-miR-5699-5p, hsa-miR-130a-3p, hsa-miR-571, hsa-miR-499a-3p, hsa-miR-6792-3p, hsa-miR-6744-5p, hsa-miR-6721-5p, hsa-miR-1302, hsa-miR-497-3p, hsa-miR-3934-5p, hsa-miR-550a-3-5p, hsa-miR-380-3p, hsa-miR-330-5p, hsa-miR-4317, hsa-miR-508-5p, hsa-miR-323a-5p, hsa-miR-374c-5p, hsa-miR-4689, hsa-miR-3148,
hsa-miR-4276, hsa-miR-3146, hsa-miR-656-5p, hsa-miR-3674, hsa-miR-7160-5p, hsa-miR-4716-3p, hsa-miR-7109-5p, hsa-miR-6891-3p, hsa-miR-8056, hsa-miR-580-5p, hsa-miR-6805-3p, hsa-miR-221-5p, hsa-miR-3152-5p, hsa-miR-4683, hsa-miR-548ae-5p, hsa-miR-6778-3p, hsa-miR-96-5p, hsa-miR-340-5p, hsa-miR-4652-5p, hsa-miR-19b-2-5p, hsa-miR-4258, hsa-miR-6749-3p, hsa-miR-7111-3p, hsa-miR-6077, hsa-miR-517c-3p,
hsa-miR-3173-3p, hsa-miR-516a-5p, hsa-miR-5008-5p, hsa-miR-34b-3p, hsa-miR-365b-3p, hsa-miR-211-3p, hsa-miR-30a-3p, hsa-miR-4677-3p, hsa-miR-4668-3p, hsa-miR-7-1-3p, hsa-miR-5590-3p, hsa-miR-129-5p, hsa-miR-3652, hsa-miR-3163, hsa-miR-337-3p, hsa-miR-6832-3p, hsa-miR-4674, hsa-miR-3675-5p, hsa-miR-19a-5p, hsa-miR-6074, hsa-miR-570-5p, hsa-miR-6722-3p, hsa-miR-188-5p, hsa-miR-619-3p, hsa-miR-1298-5p,
hsa-miR-8072, hsa-miR-3180-3p, hsa-miR-26a-5p, hsa-miR-182-5p, hsa-miR-3154, hsa-miR-4659a-3p, hsa-miR-6788-5p, hsa-miR-3613-5p, hsa-miR-101-3p, hsa-miR-378c, hsa-miR-1247-3p, hsa-miR-519d-3p, hsa-miR-30c-1-3p, hsa-miR-452-3p, hsa-miR-410-3p, hsa-miR-6830-3p, hsa-miR-744-5p, hsa-miR-4793-5p, hsa-miR-629-3p, hsa-miR-7112-3p, hsa-miR-6780b-5p, hsa-miR-3688-3p, hsa-miR-514b-5p, hsa-miR-4781-3p, hsa-miR-4778-3p,
hsa-miR-148b-5p, hsa-miR-192-3p, hsa-miR-593-3p, hsa-miR-153-3p, hsa-miR-6752-3p, hsa-miR-758-5p, hsa-miR-181a-2-3p, hsa-miR-206, hsa-miR-202-3p, hsa-miR-3646, hsa-miR-103a-3p, hsa-miR-297, hsa-miR-5692c, hsa-miR-6878-5p, hsa-miR-4762-5p, hsa-miR-675-3p, hsa-miR-590-3p, hsa-miR-34b-5p, hsa-miR-548d-3p, hsa-miR-4745-3p, hsa-miR-4500, hsa-miR-2682-5p, hsa-miR-4494, hsa-miR-6787-5p, hsa-miR-577,
hsa-miR-487a-3p, hsa-miR-5010-3p, hsa-miR-3133, hsa-miR-504-3p, hsa-miR-4719, hsa-miR-526b-3p, hsa-miR-33a-3p, hsa-miR-4423-3p, hsa-miR-6756-3p, hsa-miR-378a-5p, hsa-miR-6791-5p, hsa-miR-498-5p, hsa-miR-623, hsa-miR-3916, hsa-miR-1273h-3p, hsa-miR-6885-3p, hsa-miR-655-3p, hsa-miR-5093, hsa-miR-199b-5p, hsa-miR-6756-5p, hsa-miR-588, hsa-miR-520b-3p, hsa-miR-1-3p, hsa-miR-302b-3p, hsa-miR-1279,
hsa-miR-8066, hsa-miR-655-5p, hsa-miR-515-5p, hsa-miR-6833-5p, hsa-miR-6793-3p, hsa-miR-641, hsa-miR-517a-3p, hsa-miR-6762-3p, hsa-miR-6831-5p, hsa-miR-4676-5p, hsa-miR-652-3p, hsa-miR-196a-3p, hsa-miR-215-5p, hsa-miR-4664-5p, hsa-miR-548j-5p, hsa-miR-1224-5p, hsa-miR-644a, hsa-miR-205-5p, hsa-miR-4291, hsa-miR-4450, hsa-miR-372-3p, hsa-miR-3927-3p, hsa-miR-3121-3p, hsa-miR-3158-5p, hsa-miR-4687-5p,
hsa-miR-3529-3p, hsa-miR-20a-5p, hsa-miR-299-5p, hsa-miR-632, hsa-miR-513c-5p, hsa-miR-4433a-3p, hsa-miR-4767, hsa-miR-767-3p, hsa-miR-15b-3p, hsa-miR-3160-5p, hsa-miR-4711-5p, hsa-miR-345-5p, hsa-miR-424-5p, hsa-miR-2355-5p, hsa-miR-5000-5p, hsa-miR-6769b-5p, hsa-miR-6873-3p, hsa-miR-4653-3p, hsa-miR-1287-5p, hsa-miR-378j, hsa-miR-24-2-5p, hsa-miR-5190, hsa-miR-493-5p, hsa-miR-19b-3p, hsa-miR-6516-3p,
hsa-miR-548aa, hsa-miR-7106-3p, hsa-miR-34c-5p, hsa-miR-548ae-3p, hsa-miR-29b-3p, hsa-miR-4673, hsa-miR-548aq-3p, hsa-miR-192-5p, hsa-miR-3157-3p, hsa-miR-4261, hsa-miR-744-3p, hsa-miR-4735-3p, hsa-miR-4691-5p, hsa-miR-520f-5p, hsa-miR-3145-3p, hsa-miR-1266-5p, hsa-miR-6751-5p, hsa-miR-5000-3p, hsa-miR-3658, hsa-miR-7110-3p, hsa-miR-5100, hsa-miR-216b-3p, hsa-miR-4638-3p, hsa-miR-148b-3p, hsa-miR-1304-5p,
hsa-miR-24-3p, hsa-miR-8063, hsa-miR-548ba, hsa-miR-548ak, hsa-miR-548av-5p, hsa-miR-6768-3p, hsa-miR-944, hsa-miR-1256, hsa-miR-2681-5p, hsa-miR-219a-1-3p, hsa-miR-3913-5p, hsa-miR-4762-3p, hsa-miR-500a-3p, hsa-miR-7152-3p, hsa-miR-527, hsa-miR-7703, hsa-miR-4467, hsa-miR-548f-5p, hsa-miR-548am-3p, hsa-miR-1323, hsa-miR-940, hsa-miR-494-3p, hsa-miR-1910-3p, hsa-miR-2115-3p, hsa-miR-4486,
hsa-miR-4257, hsa-miR-25-5p, hsa-miR-4534, hsa-miR-520g-3p, hsa-miR-3666
